# positive regulation of cysteine-type endopeptidase activity

Organism: Homo sapiens
Source: miEAA, miRPathDB GO Biological process mature

microRNAs (15):
- hsa-miR-106a-5p
- hsa-miR-641
- hsa-let-7a-2-3p
- hsa-miR-29a-3p
- hsa-miR-125b-5p
- hsa-miR-18a-5p
- hsa-miR-146a-5p
- hsa-miR-3617-5p
- hsa-miR-133b
- hsa-let-7g-3p
- hsa-miR-323a-3p
- hsa-miR-22-3p
- hsa-miR-34a-5p
- hsa-miR-214-3p
- hsa-miR-21-5p
